Relations of Homo sapiens OLFML1 in MSigDB transcription factor motif sets, through Pathway Commons

OLFML1 has its expression controlled by FOXM1; PITX2; REPIN1; STAT5A; TFAP4; ZBTB18.